Organism: Homo sapiens
Source: Enrichr library DisGeNET
Set type: genes associated with a disease
Resource: https://www.disgenet.org

Genes (16):
BCHE, BDNF, CSTB, CYP2D6, EFHC1, EPM2A, FGF2, HBEGF, KCNJ10, NES, NGF, NR1H2, NTF3, OXT, POMC, SCN1A

Gene list: Tonic-Clonic Epilepsy
